Set: Coinfection
Species: Homo sapiens
Database: Enrichr library DisGeNET
Set type: genes associated with a disease
Resource: https://www.disgenet.org

Genes (170):
ABCA1 ACKR1 ACTG1 AD12 AFP ALB ALK ALX1 APOBEC3B AZU1 BMP1 BP34 BRCA1 C1QL1 CCL5 CCR5 CD14 CD33 CD38 CEACAM3 CEACAM5 CEACAM7 CEL CFB CFH
CHML CLTC COPD COX8A CRH CRP CSF2 CXCL10 CXCL11 CXCL8 CXCL9 CXCR4 CYP3A4 DEFB4A DEFB4B DENR DPP4 E2F1 EGR1 ENTPD1 EPHA3 ERVK-11 ERVK-19 ERVW-1 EXT1
F8 FCGR2C FCGR3A FCGR3B GEM GFAP GJA1 GNB3 GPT HAVCR2 HDLBP HEBP1 HLA-B HLA-C HLA-DQB1 HLA-DRB1 HLA-G HMOX1 HSPD1 IFNA1 IFNA13 IFNA2 IFNB1 IFNG IFNL3
IFNL4 IL10 IL1B IL2 IL4 IL6 IRF3 ITM2B ITPA IVNS1ABP KIF22 KIR2DL3 KIR2DS3 KIR3DL1 KLRC2 KRAS LDLR LMLN LPL MAP2K1 MBL2 MBP METAP2 MIR122 MIR146A
MIR20B MIR21 MMP1 MRPL41 MSMB MST1 MT-CYB MUC2 MYD88 NFKB1 NPC1 NPM1 NT5C2 OBP2A OPN1SW PAEP PARP9 PCNA PDLIM7 PGPEP1 PRCP PRKDC PSEN1 PSG2 PSMA1
PSMB8 PSMB9 PTPN11 PTPN2 RAB11FIP3 RAB40B RAC1 RARA RHOF RNF34 RTE1 RTEL1 S100A8 SCD SERPINA1 SERPINA13P SERPIND1 SH3BP1 SLBP SLC27A5 SLC4A1 SNAP25 SOD2 STAM2 STIL
STXBP1 TCN1 TIMP4 TLR2 TLR3 TLR4 TMPRSS13 TNF TNFSF10 TP53 TP53I3 TRAF4 TREML1 TYR UBE2B UTRN VHLL VN1R2 VN1R4 VN1R5
